Disease: Entamoeba histolytica Infection
Species: Homo sapiens
Database: DisGeNET, all sources
UMLS: C4316791
Class: Disease or Syndrome

Score 0.3 or more (6):
IFNG, IL1B, IL2, IL5, IL6, IL10

Score below 0.1, mostly text-mined (2):
- LEPR (leptin receptor)
- IL4 (interleukin 4)
